Organism: Rattus norvegicus
Source: miEAA, GO Annotations indirect mature

microRNAs (1):
rno-miR-17-5p

microRNA set: microtubule nucleation (GO:0007020)
